# MTRF1L

Organism: Homo sapiens
Source: miEAA, miRTarBase mature

microRNAs (66):
hsa-miR-7152-5p hsa-miR-125b-5p hsa-miR-509-3-5p hsa-miR-4418 hsa-miR-1976 hsa-miR-6727-3p hsa-miR-936 hsa-miR-4267 hsa-miR-6815-5p hsa-miR-939-3p hsa-miR-1343-3p hsa-miR-4688 hsa-miR-208b-5p hsa-miR-6791-3p hsa-miR-223-3p hsa-miR-3529-5p hsa-miR-3140-3p hsa-miR-3129-5p hsa-miR-629-5p hsa-miR-423-5p hsa-miR-103a-2-5p hsa-miR-196a-5p hsa-miR-7850-5p hsa-miR-6813-5p hsa-miR-208a-5p
hsa-miR-222-5p hsa-miR-6829-3p hsa-miR-6783-3p hsa-miR-1286 hsa-miR-199a-3p hsa-miR-6865-5p hsa-miR-6742-3p hsa-miR-4650-3p hsa-miR-4722-5p hsa-miR-17-5p hsa-miR-6852-5p hsa-miR-26a-5p hsa-miR-1205 hsa-miR-6815-3p hsa-miR-379-5p hsa-miR-6512-3p hsa-miR-216b-3p hsa-miR-6085 hsa-miR-3180-5p hsa-miR-6802-5p hsa-miR-660-3p hsa-miR-6849-3p hsa-miR-199b-3p hsa-miR-509-5p hsa-miR-6743-5p
hsa-miR-323a-5p hsa-miR-508-5p hsa-miR-4536-5p hsa-miR-4722-3p hsa-miR-876-3p hsa-miR-3074-5p hsa-miR-6720-5p hsa-miR-6839-3p hsa-miR-342-3p hsa-miR-873-5p hsa-miR-766-3p hsa-miR-3184-5p hsa-miR-4451 hsa-miR-6873-5p hsa-miR-4697-3p hsa-miR-6747-3p
